Gene set: ZNF324 human tf ARCHS4 coexpression
Species: Homo sapiens
Database: Enrichr library ARCHS4 TFs Coexp
Set type: genes whose expression correlates most with the named gene across public RNA-seq samples
Resource: http://amp.pharm.mssm.edu/archs4

Genes (299):
SLC25A10, SRCAP, KIAA2013, ZNF687, TMEM201, CDC34, ATAD3B, MAPK7, PUSL1, ARMC5, DNAJA3, HCFC1, HMGXB3, RRS1, INO80E, ABHD16B, SNAPC4, TRABD, JMJD4, INTS11, YY1AP1, EGLN2, ZNF764, FAM53C, MTMR14,
MAF1, FOXR1, HNRNPA1P45, CCNL2, CPSF7, CRTC2, ZNF646, KLHL15, RBM42, GRWD1, CAPN15, POLRMT, UBE2O, GTF3C5, CC2D1A, GIT2, CCR2, ZSCAN5B, P2RY11, SLC39A3, MSTO1, RNF40, NKD2, GBF1, RRP1,
JMJD8, POLDIP3, FPGS, RP11-554D14.4, ZNF526, PRAMEF12, TICRR, TRMT2A, FDCSP, RUVBL2, ZSWIM3, ZNF703, WDR88, GEMIN4, SAFB2, KDM5C, QSOX2, ESS2, ATG2A, BRD2, BECN2, MEPCE, RBM15, RRP7A, HACL2,
ELL, HASPIN, PPAN, NDOR1, GALK1, WDR5, TEKTIP1, FZR1, PPAN-P2RY11, RNF126, UBE2J2, GLULP5, CHST13, CHERP, ZNF668, ANKLE2, SRRT, DHX34, GTPBP6, ZNF815P, DDX54, ASB6, TAOK2, HDAC10, RP11-88I21.1,
MOGS, CTU1, PKN3, PIGO, MXD4, WDR4, MTA2, MAML1, GIGYF1, IL9R, GPANK1, ZMYND19, AP5B1, KMT2B, INTS5, PIM3, TRMT61A, RAI1, TPRX1, SAMD11, USP36, INTS1, AXIN1, DIDO1, USP19,
PRSS21, RELT, RP11-157D18.2, TIGD5, AEN, ZNF890P, PRAMEF19, PRMT2IP, MBD3, PTBP1, UNKL, HGS, RAB35, RP11-432M8.17, EDC4, RIBC2, GPATCH3, ABCB8, SPEN, RTL6, SETD1B, PRAMEF18, PWP2, TBL3, DDX56,
EIF3G, MYBBP1A, ATAD3A, ZNF324B, TUSC2, POM121, HSPA14, HNRNPL, ZNF280A, ZNF142, PRAMEF4, TRIM11, PPM1G, DCLRE1B, VPS18, TESK1, PDCD11, URB1, RFX5, SRSF2, UBALD1, NUP210, PPP6R1, NOC2L, CCHCR1,
USP20, RP11-310H4.6, RP11-402P6.15, ZBTB22, HOXC9, CCNE1, PTX4, RPTOR, TMEM185B, CFAP58, RP11-341D18.2, ZC3H3, URB2, NLE1, NELFB, CTB-25J19.1, CTU2, THAP7, DPPA3, DHX30, PPP6R2, ZNF777, MYC, CAD, GALR2,
DUXA, PRAMEF25, HNRNPCL2, ATP13A1, GPR150, INPP5E, MUS81, TYRO3P, DPH2, DUS3L, RBM14, ZNF598, LETM1, YRDC, FAAH, IRF2BP1, VDAC2P2, SESN2, MAD1L1, CEP72, LEMD2, PRPF19, E4F1, PCNX3, CDC37,
EIF4H, RP11-257K9.8, ARFRP1, GIMAP3P, GTF3C1, GAK, CHTF18, NCLN, OOSP2, PRAMEF6, ANAPC2, ZBTB48, KMT2D, CLK3, PRR14, DBNL, CHTOP, TMEM250, PRAMEF15, AC004980.10, CDT1, PCDHA6, SMCR8, PPP1R35, SBF1,
RP11-747H12.7, BORCS6, PPP1R10, TPRX2, THOP1, PIP4P1, SETD1A, CFAP119, POM121C, MCM2, EME2, PKD1P1, C1orf159, GCN1, CUL9, FANCA, RIT2, RELCH, SLC7A5P1, HMX1, KTI12, KLHL17, CGREF1, RP11-160A9.3, BRAT1,
SMG5, ME3, PPRC1, XRCC3, ZNF282, STRN4, BRPF1, DHX37, CTDP1, PES1, DPPA3P2, GTPBP1, CCDC97, BOP1, CICP14, SH3GLB2, KLF17, NCAPH2, ARMC6, WASH5P, KHDC3L, SCYL1, ZNF574, AARS2
